GO term: acireductone dioxygenase [iron(II)-requiring] activity
Species: Rattus norvegicus
Database: Gene Ontology annotations
Description: Catalysis of the reaction: 1,2-dihydroxy-5-(methylthio)pent-1-en-3-one + O2 = 4-methylthio-2-oxobutanoate + formate + H+.
Identifier: GO:0010309
Synonyms: 1,2-dihydroxy-3-keto-5-methylthiopentene dioxygenase activity; acireductone dioxygenase (Fe2+-requiring) activity
Parent terms: is a oxidoreductase activity, acting on single donors with incorporation of molecular oxygen, incorporation of two atoms of oxygen
Aspect: molecular function
Evidence codes: IBA biological aspect of ancestor; IEA electronic annotation; ISO sequence orthology

Genes annotated directly (1):
- Adi1 (acireductone dioxygenase 1): enables, IEA; IBA; ISO
